Category: Muscle function
Species: Caenorhabditis elegans
Database: WormCat

Genes (62):
- aipl-1 (Anaphase-promoting complex subunit 4-like WD40 domain-containing protein)
- cpna-1 (Copine family protein 1)
- cpna-2 (Copine family protein 2)
- cpna-4 (Copine C-terminal domain-containing protein)
- cpna-5 (Copine family protein 5)
- dim-1 (Disorganized muscle protein 1)
- F15G9.1 (Suppressor protein SRP40)
- F32B5.7 (Glycine-rich domain-containing protein 1;VWFD domain-containing protein)
- F42H10.3 (LIM and SH3 domain protein F42H10.3)
- F47F2.1 (cAMP-dependent protein kinase, catalytic subunit-like)
- fln-1 (Calponin-homology (CH) domain-containing protein;FiLamiN (actin binding protein) homolog)
- fln-2 (Calponin-homology (CH) domain-containing protein;Filamin-A;ZM domain-containing protein)
- hum-1 (Unconventional myosin-Ie)
- hum-2 (Dilute domain-containing protein;Myosin motor domain-containing protein)
- hum-4 (Myosin motor domain-containing protein)
- hum-5 (Unconventional myosin-Id)
- hum-6 (Unconventional myosin heavy chain 6)
- hum-7 (Unconventional myosin-IXa-like)
- hum-8 (Myosin motor domain-containing protein)
- mbl-1 (Muscleblind-like protein)
- mlc-1 (Myosin regulatory light chain 1)
- mlc-2 (Myosin regulatory light chain 2)
- mlc-3 (EF-hand domain-containing protein;Myosin, essential light chain)
- mlc-4 (Myosin regulatory light chain)
- mlc-5 (Myosin-2 essential light chain)
- mlc-6 (EF-hand domain-containing protein)
- mlc-7 (EF-hand domain-containing protein)
- mlck-1 (Protein kinase domain-containing protein)
- mup-2 (Troponin T)
- myo-1 (Myosin-1)
- myo-2 (Myosin-2)
- myo-3 (Myosin-3)
- myo-5 (MYOsin heavy chain structural genes)
- myo-6 (Myosin motor domain-containing protein;Myosin_tail_1 domain-containing protein)
- nmy-1 (Myosin-11)
- nmy-2 (Myosin-11)
- nmy-3 (Myosin motor domain-containing protein)
- pat-10 (EF-hand domain-containing protein)
- pat-6 (Paralyzed arrest at two-fold protein 6)
- pfn-1 (Profilin-1)
- pfn-2 (Profilin-2)
- pfn-3 (Profilin-3)
- pxl-1 (Paxillin homolog 1)
- sgca-1 (CADG domain-containing protein;Dystroglycan-type cadherin-like domain-containing protein)
- spe-15 (Myosin VI cargo binding domain-containing protein;Myosin motor domain-containing protein)
- stn-1 (Syntrophin-1)
- sup-10 (Putative potassium channel regulatory protein sup-10)
- tnc-2 (Troponin C)
- tni-1 (Troponin I 1)
- tni-3 (Troponin I 3)
- tni-4 (Troponin I 4)
- tnt-2 (Troponin T)
- tnt-3 (TropoNin T;Troponin T)
- unc-105 (Degenerin-like protein unc-105)
- unc-15 (Paramyosin)
- unc-27 (Troponin I 2)
- unc-54 (Myosin-4)
- unc-87 (Protein unc-87)
- unc-89 (Muscle M-line assembly protein unc-89)
- unc-96 (CRE-UNC-96 protein)
- unc-98 (Zinc finger protein unc-98)
- Y45G5AM.6 (Activin_recp domain-containing protein;Protein sleepless)
